negative regulation of feeding behavior
Rattus norvegicus, Gene Ontology annotations

Any process that stops, prevents or reduces the frequency, rate or extent of feeding behavior.

Identifier: GO:2000252
Synonyms: negative regulation of behavioral response to food; negative regulation of behavioural response to food; negative regulation of feeding behaviour
Parent terms: is a negative regulation of behavior; is a regulation of feeding behavior
Regulates: negatively regulates feeding behavior
Child terms with annotated genes: negative regulation of eating behavior (12)
Aspect: biological process
Evidence codes: IDA direct assay; IEA electronic annotation; IMP mutant phenotype; ISO sequence orthology

Genes annotated directly (11):
- Crhr1 (corticotropin releasing hormone receptor 1): involved in, IMP PMID:14512273; IEA
- Crhr2 (corticotropin releasing hormone receptor 2): involved in, IDA PMID:17050037; IEA
- Esr2 (estrogen receptor 2): involved in, IMP PMID:12119576
- Ins2 (insulin 2): involved in, ISO
- Insr (insulin receptor): involved in, IMP PMID:12021765
- Mc4r (melanocortin 4 receptor): involved in, IMP PMID:20118207; ISO
- Nmu (neuromedin U): involved in, IDA PMID:20233222
- Npy2r (neuropeptide Y receptor Y2): involved in, IDA PMID:17671099
- Retn (resistin): involved in, IDA PMID:19183337
- Trh (thyrotropin releasing hormone): involved in, IDA PMID:17760865
- Ucn (urocortin): involved in, IDA PMID:11597609

Further genes annotated to more specific terms (10):
- Cartpt (CART prepropeptide)
- Cck (cholecystokinin)
- Crh (corticotropin releasing hormone)
- Fto (FTO, alpha-ketoglutarate dependent dioxygenase)
- Lepr (leptin receptor)
- Napepld (N-acyl phosphatidylethanolamine phospholipase D)
- Npsr1 (neuropeptide S receptor 1)
- Pyy (peptide YY)
- Rspo1 (R-spondin 1)
- Ttc21b (tetratricopeptide repeat domain 21B)
